Curated Gene Ontology annotations of one organism
Evidence codes: EXP inferred from experiment; IC inferred by curator; IDA direct assay; IMP mutant phenotype; ISS sequence or structural similarity; TAS traceable author statement

DNA-templated viral transcription (biological process, GO:0039695)
- UL35 (Tegument protein UL35): involved in, ISS
- UL82 (Protein pp71): involved in, ISS
- UL123 (Immediate early protein IE1): involved in, ISS
- UL122 (Viral transcription factor IE2): involved in, ISS

host-mediated suppression of symbiont invasion (biological process, GO:0046597)
- UL74 (Envelope glycoprotein O): involved in, IMP PMID:21880752

nuclear capsid assembly (biological process, GO:0039708)
- UL80 (Capsid scaffolding protein): involved in, IDA PMID:8892933

positive regulation of receptor signaling pathway via JAK-STAT (biological process, GO:0046427)
- UL138 (Protein UL138): involved in, IDA PMID:37289831

symbiont-mediated activation of host signal transduction pathway via agonism of host cell surface receptor (biological process, GO:0141134)
- UL7 (CEACAM1-like protein UL7): involved in, EXP PMID:29691342

symbiont-mediated suppression of host JAK-STAT cascade via inhibition of STAT2 activity (biological process, GO:0039564)
- UL145 (Protein UL145): involved in, IDA PMID:32075763

viral budding from Golgi membrane (biological process, GO:0046760)
- UL99 (Cytoplasmic envelopment protein 3): involved in, IDA PMID:10729158

viral budding from nuclear membrane (biological process, GO:0046765)
- NEC2 (Nuclear egress protein 2): involved in, IDA PMID:24155370
- NEC1 (Nuclear egress protein 1): involved in, IDA PMID:24155370

viral budding via host ESCRT complex (biological process, GO:0039702)
- UL99: involved in, IDA PMID:10729158

extracellular region (cellular component, GO:0005576)
- UL7: located in, EXP PMID:25352622

host cell Golgi apparatus (cellular component, GO:0044177)
- UL71 (Tegument protein UL51 homolog): located in, ISS
- UL135 (Protein UL135): located in, EXP PMID:25121749

host cell Golgi membrane (cellular component, GO:0044178)
- UL138: is active in, IDA PMID:34903048; located in, EXP PMID:30894470

host cell cytoplasm (cellular component, GO:0030430)
- UL83 (65 kDa phosphoprotein): located in, ISS
- UL71: located in, ISS
- UL32 (Tegument protein pp150): located in, ISS
- UL33 (G protein-coupled receptor homolog UL33): located in, EXP PMID:31519750
- UL31 (Protein UL31): located in, ISS
- TRS1 (Protein TRS1): located in, ISS
- UL88 (Protein UL88): located in, ISS
- UL42 (Protein UL42): located in, EXP PMID:26555021
- UL23 (Tegument protein UL23): located in, ISS
- UL35: located in, ISS
- UL38 (Apoptosis inhibitor UL38): located in, EXP PMID:17202209
- UL5 (Protein UL5): located in, ISS

host cell endoplasmic reticulum (cellular component, GO:0044165)
- UL82: located in, ISS
- UL11 (Protein UL11): located in, EXP PMID:25275132

host cell endoplasmic reticulum membrane (cellular component, GO:0044167)
- UL147A (Uncharacterized protein UL147A): located in, EXP PMID:33939764
- UL148 (Membrane protein UL148): located in, ISS
- UL37 (UL37 immediate early glycoprotein): located in, ISS

host cell mitochondrial membrane (cellular component, GO:0044191)
- UL37: located in, ISS

host cell mitochondrion (cellular component, GO:0033650)
- UL13 (Uncharacterized protein UL13): located in, ISS

host cell nuclear inner membrane (cellular component, GO:0044201)
- NEC2: located in, EXP PMID:29743376

host cell nucleus (cellular component, GO:0042025)
- UL83: located in, ISS
- UL32: located in, ISS
- UL31: located in, ISS
- TRS1: located in, ISS
- UL88: located in, ISS
- UL87 (Uncharacterized protein UL87): located in, ISS
- UL27 (Protein UL27): located in, EXP PMID:21320693
- UL35: located in, ISS
- UL145: is active in, IC PMID:32075763
- UL26 (Tegument protein UL26): located in, EXP PMID:16537622
- UL82: located in, ISS
- UL38: located in, EXP PMID:17202209
- UL79 (Protein UL79): located in, ISS
- UL44 (DNA polymerase processivity factor): located in, ISS
- UL123: located in, ISS
- UL122: located in, ISS

host cell peroxisome (cellular component, GO:0120149)
- UL37: located in, ISS

host cell plasma membrane (cellular component, GO:0020002)
- UL7: located in, ISS
- UL33: located in, ISS
- UL135: located in, EXP PMID:25121749
- US28 (Envelope protein US28): located in, ISS
- UL11: located in, EXP PMID:22174689

host cell viral assembly compartment (cellular component, GO:0072517)
- UL94 (Cytoplasmic envelopment protein 2): located in, TAS
- UL24 (Tegument protein UL24): located in, TAS
- UL99: located in, TAS
- UL83: located in, TAS
- UL71: located in, TAS
- UL88: located in, TAS
- UL47 (Inner tegument protein): located in, TAS
- UL23: located in, TAS
- UL79: located in, TAS
- UL69 (mRNA export factor ICP27 homolog): located in, TAS
- UL76 (Protein UL76): located in, TAS
- UL48 (Large tegument protein deneddylase): located in, TAS

nuclear viral factory (cellular component, GO:0039715)
- DBP (Major DNA-binding protein): located in, IDA PMID:22156516

plasma membrane (cellular component, GO:0005886)
- gN (Envelope glycoprotein N): located in, TAS
- gL (Envelope glycoprotein L): located in, TAS
- UL74: located in, TAS
- gH (Envelope glycoprotein H): located in, TAS
- RL10 (Protein IRL10): located in, TAS
- UL132 (Envelope glycoprotein UL132): located in, TAS
- gM (Envelope glycoprotein M): located in, TAS
- RL11 (Membrane glycoprotein RL11): located in, TAS
- gB (Envelope glycoprotein B): located in, TAS

viral capsid (cellular component, GO:0019028)
- MCP (Major capsid protein): located in, TAS
- SCP (Small capsomere-interacting protein): located in, TAS
- UL32: located in, TAS
- UL80: located in, TAS
- TRX1 (Triplex capsid protein 1): located in, TAS
- UL104 (Portal protein): located in, TAS
- TRX2 (Triplex capsid protein 2): located in, TAS

viral envelope (cellular component, GO:0019031)
- gN: located in, TAS
- gL: located in, TAS
- UL74: located in, TAS
- gH: located in, TAS
- RL10: located in, TAS
- UL132: located in, TAS
- UL131A (Protein UL131A): located in, TAS
- gM: located in, TAS
- UL130 (Envelope glycoprotein UL130): located in, TAS
- RL11: located in, TAS
- gB: located in, TAS

viral tegument (cellular component, GO:0019033)
- UL94: located in, TAS
- UL24: located in, TAS
- UL99: located in, TAS
- UL36 (Viral inhibitor of caspase-8-induced apoptosis): located in, TAS
- UL83: located in, ISS; located in, TAS
- NEC2: located in, TAS
- UL97 (Serine/threonine protein kinase UL97): located in, TAS
- UL71: located in, ISS; located in, TAS
- US23 (Protein US23): located in, TAS
- UL112/UL113 (Early phosphoprotein p84): located in, TAS
- UL32: located in, ISS
- UL103 (Cytoplasmic envelopment protein 1): located in, TAS
- TRS1: located in, TAS
- CVC1 (Capsid vertex component 1): located in, TAS
- UL25 (Phosphoprotein 85): located in, TAS
- UL88: located in, ISS; located in, TAS
- UL47: located in, TAS
- UL23: located in, ISS; located in, TAS
- UL35: located in, ISS; located in, TAS
- UL26: located in, ISS; located in, TAS
- CVC2 (Capsid vertex component 2): located in, TAS
- IRS1 (Protein IRS1): located in, TAS
- UL82: located in, ISS; located in, TAS
- UL96 (Protein UL96): located in, TAS
- UL84 (Protein UL84): located in, TAS
- UL38: located in, TAS
- UL79: located in, TAS
- RIR1 (Ribonucleoside-diphosphate reductase large subunit-like protein): located in, TAS
- UL54 (DNA polymerase catalytic subunit): located in, TAS
- UL43 (Tegument protein UL43): located in, TAS
- UL44: located in, TAS
- UL69: located in, TAS
- UL76: located in, TAS
- US22 (Tegument protein US22): located in, TAS
- UL48: located in, TAS

virion membrane (cellular component, GO:0055036)
- gH: located in, EXP PMID:23804643
- UL128 (Envelope protein UL128): located in, EXP PMID:23804643
- UL131A: located in, EXP PMID:16894182; located in, EXP PMID:23804643
- UL130: located in, EXP PMID:23804643

DNA endonuclease activity (molecular function, GO:0004520)
- UL98 (Alkaline nuclease): enables, IDA PMID:21900421

DNA exonuclease activity (molecular function, GO:0004529)
- UL98: enables, IDA PMID:21900421

molecular adaptor activity (molecular function, GO:0060090)
- UL138: enables, IDA (part of positive regulation of receptor signaling pathway via JAK-STAT; has input UniProtKB:O94782; has input UniProtKB:Q8TAF3) PMID:37289831

protein serine kinase activity (molecular function, GO:0106310)
- UL97: enables, ISS

ubiquitin-like ligase-substrate adaptor activity (molecular function, GO:1990756)
- UL145: enables, IDA (part of symbiont-mediated suppression of host JAK-STAT cascade via inhibition of STAT2 activity; occurs in host cell nucleus; has input UniProtKB:P52630; has input UniProtKB:Q16531; directly positively regulates cullin family protein binding) PMID:32075763

Organism: Human herpesvirus 5 strain Merlin
